TG(24:1(15Z)/20:5(5Z,8Z,11Z,14Z,17Z)/20:2n6)
Homo sapiens, Harmonizome dataset HMDB Metabolites of Enzymes

Link: http://www.hmdb.ca/metabolites/HMDB52336
Set type: metabolite
Association: protein-metabolite associations by manual literature curation
Measurement: association by literature curation

Genes (34):
- APOA1 (apolipoprotein A1)
- APOA4 (apolipoprotein A4)
- APOA5 (apolipoprotein A5)
- APOB (apolipoprotein B)
- APOC3 (apolipoprotein C3)
- APOE (apolipoprotein E)
- CD36 (CD36 molecule (CD36 blood group))
- CEL (carboxyl ester lipase)
- CES1 (carboxylesterase 1)
- CETP (cholesteryl ester transfer protein)
- CPT1A (carnitine palmitoyltransferase 1A)
- CPT1B (carnitine palmitoyltransferase 1B)
- CPT2 (carnitine palmitoyltransferase 2)
- DGAT1 (diacylglycerol O-acyltransferase 1)
- DGAT2 (diacylglycerol O-acyltransferase 2)
- LIPA (lipase A, lysosomal acid type)
- LIPC (lipase C, hepatic type)
- LIPE (lipase E, hormone sensitive type)
- LIPF (lipase F, gastric type)
- LIPG (lipase G, endothelial type)
- LPL (lipoprotein lipase)
- MGLL (monoglyceride lipase)
- MOGAT1 (monoacylglycerol O-acyltransferase 1)
- MOGAT2 (monoacylglycerol O-acyltransferase 2)
- MOGAT3 (monoacylglycerol O-acyltransferase 3)
- MTTP (microsomal triglyceride transfer protein)
- P4HB (prolyl 4-hydroxylase subunit beta)
- PLB1 (phospholipase B1)
- PNLIP (pancreatic lipase)
- PNLIPRP1 (pancreatic lipase related protein 1)
- PNLIPRP2 (pancreatic lipase related protein 2 (gene/pseudogene))
- PNPLA3 (patatin like domain 3, 1-acylglycerol-3-phosphate O-acyltransferase)
- PNPLA4 (patatin like domain 4, phospholipase and triacylglycerol lipase)
- SLC27A1 (solute carrier family 27 member 1)
